Organism: Rattus norvegicus
Source: Rat Genome Database disease ontology annotations
Evidence codes: ISO sequence orthology

Genes annotated directly (1):
- Krt81 (keratin 81): ISO from OMIM

Disease: monilethrix 2
A hair disease that is characterized by a 'beaded' appearance of affected hairs on microscopy, caused by elliptical nodes of normal thickness alternating with narrow, dystrophic constrictions and that has material basis in heterozygous mutation in the KRT81 gene on chromosome 12q13.
Identifier: DOID:0061152
Synonyms: KRT81-related disorder; MNLIX2
Parent terms: is a monilethrix
